# GOBP_PHOSPHOLIPASE_C_PROTEIN_KINASE_C_SIGNAL_TRANSDUCTION

Organism: Homo sapiens
Source: MSigDB 2026.2.Hs, GO biological process

phospholipase C/protein kinase C signal transduction

Members (14):
ABL1 ARHGAP6 CCL19 CCL21 CCR7 DGKD DGKG DGKH EDN1 MIR133A1 PLCD1 PRKCD PRKCH PTGER1

Exact source: GO:0141212
